Organism: Saccharomyces cerevisiae S288C
Source: Saccharomyces Genome Database phenotype annotations

Genes whose perturbation gives this phenotype (2):
- ALE1 (lysophospholipid acyltransferase): null, classical genetics, slight increase PMID:30514764
- GPC1 (glycerophosphocholine acyltransferase): null, classical genetics, increase in di-unsaturated phosphatidylcholine species PMID:30514764

Phenotype: chemical compound accumulation: increased (phosphatidylcholine 34:2)
Parent terms: is a chemical compound accumulation: increased
